Gene list: negative regulation of mitotic cell cycle (GO:0045930)
Species: Danio rerio
Database: FishEnrichr library GO Biological Process 2018
Set type: genes annotated to a Gene Ontology biological process

Genes (26):
brinp1, brinp2, brinp3a, brinp3b, btg1, btg2, btg3, btg4, c1ql4l, ccsapb, cdc14aa, cdc14ab, cdc14b, cdkn1ba, cdkn1bb, cdkn1ca, dlg1a, dlg1b, fbxo5, mcl1a, mcl1b, recql5, scrib, si:dkey-42i9, si:dkey-79d12,
wnt4b
